Organism: Homo sapiens
Source: ChEA3 tissue library, urinary
Content: genes co-expressed with the factor in samples of this tissue

Co-expressed genes (300):
SLC9A2, C1orf116, POF1B, ADIRF, ESRP2, ZBTB7C, PSCA, EVPL, BICDL2, CYP4B1, ACSL5, EPN3, VSIG2, DGAT2, PTK6, MYCL, TACSTD2, UPK2, NECTIN4, KRT20, SPTSSB, KLF5, EHF, IGHV3-79, ACSM6,
SNCG, TAC3, ERBB3, HPGD, IGHVII-78-1, ATP8B1, FMO9P, DHRS2, ESRP1, TMEM97, NHSL3, MYO5B, SCNN1B, CAB39L, ACER2, CDH1, ARHGAP32, RAB25, PIK3C2B, RALBP1, FXYD3, GPR15LG, PPARG, DTX4, TOP2B,
RAB11FIP4, MGAT1, UPK3A, LRRC1, CYP4F22, CBLC, TRAK1, RAB11FIP1, ACOX1, RAB15, STS, INA, ABCD3, STK24, MYH14, UPK1B, OSBPL2, TMEM79, NIPAL1, ZDHHC20, ATP11B, RBBP8NL, ARL14, TMEM184A, FRRS1,
SPINT1, DAPP1, LRATD1, B3GNT3, CTD-2542C24.14, ALDH3B2, SLC9A1, SH3TC2, RAPGEFL1, CYP4F12, ARHGAP27, DENND2D, PHGR1, RNF128, KRTAP4-1, PPL, NPAS2, PLCD1, IKZF2, ZNF436, SDC1, SGPL1, ASCC2, LAD1, ICA1,
RHBDL2, NT5C2, FOXA1, LIPH, PLEKHG6, SSH3, RHOU, HRH3, GALNT12, MAST4, PPP1R3C, CAPN5, MAPK13, ADGRF4, SERINC5, SNX33, B4GALT4, FUT3, MBD1, LYPD6B, CRH, OR5M11, ACOX3, SOWAHB, KRT12,
CTD-2008P7.6, OR7E121P, STYK1, RALGAPA2, TNK1, BCAS1, RP1-127L4.10, MCCC2, ZNF823, ABHD17C, FER1L4, SPINK1, RARG, PM20D1, AP1B1P1, KLF3, CRYBG2, PRELID3BP1, TMEM45B, SMIM22, SLK, FOSL2, MPP7, OVOL1, ZNF737,
HEBP2, GDPD3, QSOX1, CGN, NIPAL4, UPK1A, LPAR5, UPK3B, SLC38A4, INAVA, DUOXA1, WSCD2, CLDN23, S100P, PLEKHA7, CDC42BPG, CTD-3116E22.6, ZNF217, GPD2, PGM2, POGK, TMEM154, ARHGAP23, TET3, DEFB126,
DUX4L50, INPP4A, LDAF1, MPZL2, TC2N, IQANK1, IL1RN, GJB7, FAM3D, MYD88, MCCC1, NCCRP1, TMEM165, VIPR1, PPFIBP2, IL20RA, CSTB, CLDN18, TRBV6-9, STPG1, PKD1L1, VGLL1, RELCH, PPY2P, SEMA5A,
ST3GAL4, TBX3, ARFGEF3, AC093162.5, HMGCS2, SRC, RAB27B, NBEAL2, VPS4B, CAPN14, ADAD1P2, KRT18P55, TANC2, APOL1, EVPLL, HID1, GBP2, IDH1, GRHL2, SACK1H, ADAM8, OR7E91P, C6orf62, PWWP2B, KRT19,
HSD17B11, KHNYN, SYTL5, AHR, PADI3, RAB11A, LNX2, ZNF440, TMBIM1, PLA2G2F, TSPAN14, RALGAPB, GAREM1, PLEKHN1, ZNF750, TRIM29, SIDT1, CYP2C18, CASQ1, NPEPPS, TNFAIP2, N4BP1, DAPK1, LYPD3, ZDHHC13,
SRMS, MAGEA9, FHIP1A, DDI2, TMEM87B, KDF1, SLC39A11, SNAP91, IRF6, SACK1B, EPHA1, CHMP4C, NECTIN1, PLBD1, MFSD6, PLA2G4E, CNKSR1, BCL6, LSR, SLC2A10, CYB5R2, LYPD6, TRERF1, FOXQ1, A2ML1,
JUP, CNGB3, GNA15, EDEM1, ENTPD3, DUOX1, ARFGEF2, ZNF600, SLC38A2, SYTL1, TTC22, CROT, GCNT4, BTBD16, LRRIQ4, FCRLB, ITSN2, PERP, VSIG10, HOPX, ETV6, ZNF185, MTUS2, TOX3, CAPN1

Transcription factor: GRHL3 (grainyhead like transcription factor 3)
